Organism: Staphylococcus aureus USA300
Source: iModulonDB, dataset staph_precise165
Method: independent component analysis of an RNA expression compendium
Expression variance explained: 0.59%

Member genes:
- sitA (USA300HOU_RS03420): metal ABC transporter substrate-binding protein [Inorganic ion transport and metabolism]
- mtsC (USA300HOU_RS03425): membrane protein [Inorganic ion transport and metabolism]
- mntB (USA300HOU_RS03430): phosphonate ABC transporter ATP-binding protein [Inorganic ion transport and metabolism]
- gpmA (USA300HOU_RS13070): 2,3-bisphosphoglycerate-dependent phosphoglycerate mutase [Carbohydrate transport and metabolism]

iModulon: MntR iModulon
Regulator: MntR
Function: Misc. Metabolism
Category: regulatory
Overlap with the known regulon: precision 75%, recall 75%
